# PMC8109836-ppat.1009567.s010.xlsx-deseq2 ATRX UP-GeneName

Organism: Homo sapiens
Source: Enrichr library Rummagene signatures
Set type: gene sets mined from supplementary tables of open-access papers
Resource: https://rummagene.com/

Labelled up (1815):
TMEM201, FAM222B, RGS2, HGD, TRIM33, RBM33, SPINDOC, ZNF580, CCDC150, BTN1A1, TRA2A, ODC1, DCP1A, ZNF718, SESN3, STX1B, CASP2, RFX7, SOCS7, LVRN, H4C6, UBN2, NOP14, RBM22, EBF2,
NCOA2, PAXBP1, ZMAT3, RCE1, FAM90A7, GGA2, SMPD3, PGF, ATPAF2, EPC2, NIM1K, ZSWIM1, PLEKHO2, MKLN1, EZH2, ARID4A, UTP4, THOC6, YBX1, SPEF1, ZNF562, STX5, MEGF9, ANKRD54, TIPARP,
ZNF90, SMURF1, LRCH1, TRAPPC11, COL2A1, DCUN1D3, RMND5A, ZMYM5, GPATCH8, NAA16, SLC25A44, H4C12, PRDM1, KMT2C, ZC3H12D, SPTY2D1, H2AX, SBNO1, RNMT, RELT, TADA2B, NT5DC3, ZNF622, SLC2A3, KIF5A,
TPRG1, HYCC2, SPATA13, UBAP1, IST1, CT47A8, ITPRIP, H2AC20, TAC3, NDRG1, ATAD2B, LFNG, BTBD7, EIF2AK3, RAP2A, MIER1, SKIDA1, ESAM, DAGLB, EDRF1, CEBPZ, PIK3C2B, FAAH, COL11A2, TRIM26,
CLEC4A, FARP2, PTCH2, OR2B6, FAM76A, FSIP1, NUDT10, WFIKKN1, DUSP2, STPG4, RBPJ, SCAI, TPO, ZNF804A, TUBA4A, FAM117B, DCAF4, BPIFA2, MYO5C, S1PR1, ZNF561, LTA, CLASRP, NMD3, H4C2,
CXXC1, DGKH, EFCAB8, PITHD1, ZNF512, SLC25A25, FZD8, CDKN1C, RIOK1, PTMA, BICD2, MLLT10, ZBTB43, RCOR3, PHF12, GRHL1, TYW1B, BBC3, SRSF10, ACER2, FOXD4L1, ID2, LRIT3, CRACR2B, TXLNG,
TENT5A, THAP3, TKTL1, SFPQ, AP1S3, FIGN, BCL2L15, CHD8, OVGP1, ADGRB1, UBN1, FAM241A, HAUS8, POU2F1, GAPVD1, AKAP13, MRTFA, LY6G5B, UBE2S, CCDC174, CPEB3, EFR3B, PHIP, SLC10A7, PNLDC1,
ANXA2R, RREB1, H1-10, USP37, HLA-DOB, DCAF4L2, HOXD11, KANSL1, MTPAP, ZNF48, TMEM183BP, DHX35, GUCA2A, USPL1, ZNF317, DDX5, DLX3, TEX14, SLC40A1, ARHGAP42, RLF, TRIM72, RBM14-RBM4, SLC15A2, JADE3,
INAFM1, SURF6, ZSCAN5A, DLL1, SHPRH, C1QTNF3, PLPPR3, LAG3, LAT2, USP50, YTHDC1, SIN3A, PDSS1, SUDS3, CLK4, NECTIN1, BEND3, HDX, FBXO10, ZSCAN5DP, MTF2, MCM10, NFATC2, LINS1, NOP2,
TAPT1, YRDC, RNF103, GATA2, UBTF, ATXN7L2, ADIPOQ, CRY2, TMEM131L, ZNF654, MYO1A, CDC42EP2, KDM3A, ACVR1C, DSTYK, SCAPER, RGL1, NFKBIZ, NHEJ1, RANBP10, H4C11, ABTB2, TLK1, COX10, SERINC4,
FOXO6, ZNF836, KIF1B, SAP30BP, IMPG2, TAF1D, H2BC13, GPR50, GAN, NOLC1, ZNF407, ASH1L, HOXA11, MRPS2, ZNF607, CD200R1L, ALDH8A1, NUAK1, CACNB4, EIF4A3, MKRN2, HEXIM1, CSRNP3, TNFSF9, CLCN2,
FSIP2, PHAF1, KMT5B, SLC3A2, GADD45B, CRKL, CCDC125, SLC6A13, RAB33B, CRCP, MIDEAS, FHIP1A, INO80D, TNRC6A, DHH, EPHA4, NPC1L1, MYLK2, JMY, NRN1L, SLU7, RNF227, H2AC4, EGR3, EBF3,
ATXN3, MAP3K3, TCF4, USH2A, SART3, ITGAM, PABPN1, HPX, TNFAIP2, DPF2, STPG3, CELF1, LRATD1, GRPEL2, ADAMTS9, LRRC57, FAM90A26, CNOT4, FRS2, MYH7B, GPR88, SPACA6, LRRC37A2, CDKN2AIP, PDPK2P,
TREX2, MST1L, FHDC1, SMNDC1, AOC2, ABCC5, IHH, RBM27, CWC25, CTR9, GNAL, RGN, EFNA5, MFSD2B, ATOSA, PROX1, MAML1, RNF223, RFPL4A, GPATCH2, MAFF, PHF21B, TET3, FAM90A17, UIMC1,
PSPC1, DNAJA1, CCDC85B, RBMS2, TIAL1, TBC1D8, BRWD3, VARS2, BMF, NOP56, STK38L, ASL, AMPD1, RND1, CYTH1, FGFR3, TNFRSF10A, TMEM64, PHLDA2, PCGF6, FRAT2, LUC7L, GPHRB, PGGT1B, KDM6A,
H4C4, RAB11FIP1, RDH10, H2BC5, TNRC18, ULBP3, URB1, UBOX5, YY1, IL1RAP, CNNM3, ZNF8, KANSL2, SCAF4, RNF169, KCTD6, ERF, TTC33, TRMT1, MPPED1, IFRD1, LTB4R2, MROH6, SORBS1, NR4A2,
ZNF628, PEG3, ATAT1, MEST, C9, TEX29, TLE3, CYP2C19, PMS2, CHD2, AGER, BRD2, CNOT2, PRKCG, H4C15, FER, FGF11, ARMC8, FAM229A, GPHN, RTN4R, SS18L1, ADAM17, PTPN6, TBK1,
BCAP29, CDK6, DCP2, TBX4, ZHX2, FSD1L, CCNT2, SRSF7, RHEBL1, SUPT6H, PRX, DEPDC5, NCKAP5L, RCHY1, CDK13, H4C13, WASF1, AAR2, TUBB2B, REV3L, H2AC8, ATAD3A, SLC35G4, POMK, SLC16A1,
PRRG3, FOXF2, THEMIS, UVRAG, ZNF354C, CREB5, USP49, IL17C, BAMBI, IPCEF1, SERPINB9, FAM90A13, FAM133A, HHEX, TCF7L2, PI4K2A, DYRK1A, NAPRT, DCUN1D2, SNAPC4, CTAGE1, USP38, CCDC28B, PROCA1, CEP68,
BCO2, DIO3, NRARP, TRAF6, MSANTD2, GLIS2, TLE1, FBXO31, SWT1, SAFB2, TENT5B, ADAM32, INTS6L, FAM90A16, TPRN, EIF4A2, FAM90A22, RNF39, CCDC186, RASAL2, COG3, MAFA, CCNL2, RFPL4AL1, CX3CL1,
ULBP2, EPS15L1, USP45, NSUN4, FLNB, ARHGEF33, GPHRA, CT47A4, ATF3, MTA2, ATXN7, TOB2, CDO1, MAX, AKAP17A, RNF25, ABCC2, INSR, SLC6A8, PCNA, HOXA13, ZNF180, SPOCK2, LRRC69, DHX33,
BTG2, APOA1, ZNF316, PPP1R13B, ZNF263, USP42, KBTBD8, SYNJ1, IL18BP, TMEM169, L2HGDH, XAB2, CLK2, ASGR1, PFKFB4, MAB21L3, ETV3, CBARP, GSK3A, CT47A1, ZNF490, ZSCAN5B, SPRED2, N4BP2L1, SDE2,
RIOK3, TCAP, ZRSR2, PISD, HOXA2, UBR2, MNMIP1, POLR1C, CDK8, ZNF408, LRRC37A, PDZD8, ISY1, SPSB1, ADAT2, RAB40A, NDUFAF5, ATP9B, BCL6, TRIM36, CABP5, FAM90A23, SP6, CLK3, FLACC1,
ARHGEF3, MKRN3, ACTL7B, KLRD1, PER2, CDK5R1, POM121C, FAM90A27P, SEMA6A, CNNM2, PCNT, FCER1G, GTF2F1, DRD4, DCAF12, EFCAB12, AQP3, RETREG3, ZNF117, PRCC, ZNF473, RASA2, DACT3, PTPRG, SOX4,
SESN2, TNFRSF10D, PNPLA3, TMC7, MUC5AC, PDPK1, CDKAL1, ANKRD17, BBX, ARL5B, RRH, CDK11A, ZNF732, LHX5, DYRK1B, DRC1, UBXN7, PRPF39, INA, BTRC, SUFU, JMJD6, GAL3ST1, ZNF670, VWA3A,
TRIM62, SUPV3L1, CDC25A, SLC12A2, TMEM121B, TAF3, CT47A6, FGF8, SAP130, REL, ZFP30, NDUFAF7, NAIP, VGF, FBXW10, POU4F3, CLCN5, RAB40B, PLCD4, CNTFR, BCL2L12, BRD4, SLC35G5, DUSP5, SETD1B,
H4C16, BAZ1A, NVL, IBA57, PRPH, ARID2, SEC24B, A4GNT, SPIRE1, ZFP36L1, CTH, GDF15, CCNL1, HELZ, AMY1A, FLVCR1, FKBP5, CTDP1, KLF5, ZBTB34, SIK2, EAF1, TOP3A, RUFY2, RAB30,
RNF144B, PGD, EP300, TRA2B, JUNB, RBM44, VEGFA, SENP7, CT47C1, CTAGE9, PYROXD1, MSH4, BARHL2, FBXO22, ISL1, QTRT2, RBM39, DDX11, NOP16, PSPN, BRWD1, ATP6V0A1, TLK2, KIF21A, FOS,
HNRNPH1, EREG, DAAM1, STAR, ARHGAP11A, SPEN, PHRF1, IFFO2, TMEM268, CHKA, ELOA, AKAP8L, CT47A12, CTDSPL2, H4C9, TEPSIN, PIM3, PRRG2, TNFRSF10B, RNASEH2C, CSRNP1, PPIF, CCNE2, CFP, H3C15,
DTL, BRF1, RSF1, OSR2, SERPINC1, OTUD3, SYP, MATCAP2, PABPC1, NUFIP1, BAAT, ADGRE2, ARIH1, TNFSF13B, SLC35G6, NECTIN4, POM121, GPR83, PCGF1, GPR75, STARD5, TFCP2L1, LIN9, CAVIN4, ZNF418,
RASD1, BYSL, FOXC2, ARID1A, ZC3HAV1, AXIN2, USF1, SYT5, FAM90A18, CBX4, ZNF202, TAOK2, RNF38, FBXW7, DNAL1, CDC23, RAPGEF5, NT5C3A, TRIM7, PPRC1, SUSD6, ZFAND5, SDHAF1, RRAD, RUBCN,
DGKE, SNORC, DNAAF9, CCDC12, DDN, ZFP37, HOXD13, COMP, SLC17A7, YY1AP1, FAM90A15, GABRR2, AMMECR1L, THUMPD2, MYSM1, ACOT12, CMYA5, JAK3, EFNB1, CT47B1, GPBAR1, SERTAD3, CCDC7, KIF16B, GTPBP4,
SMARCD1, NSUN2, PDZK1, TAL2, CNR1, DYNLL2, ZNF354B, RHOF, ZNF791, B3GNT6, IRF7, ATP5F1EP2, RAPGEF6, USP24, RBM28, RTL5, AHCYL2, TASP1, ITSN2, FAM222A, INPP5B, IRS2, FBXO42, FBXL20, SLC35G3,
ZNF426, ABCB1, ANGPTL4, NUDT17, TUT7, KAT6A, FUS, CPHXL2, SLC30A7, NRIP1, SPX, FAM90A9, ZFHX3, MYO18A, NUAK2, SINHCAF, PPP1R2, TNKS, HAS1, LEMD3, LRRC37B, GATAD2B, PWWP2A, PYGM, POLR3B,
PNPLA2, AGO2, SFSWAP, CCDC157, CCDC13, KLHL18, URB2, RASGEF1B, CHD6, HOXA9, OTX1, AOC3, IRAK2, MATN4, GPR3, MYH3, TMEM88, MYLIP, ZFPM2, PLK3, S100A14, ZNF595, MARCHF3, HMGCR, RICTOR,
KLF4, NR2F1, DHX8, SPI1, HOXA10, ARL4C, RASSF5, CDK11B, DIS3, RFPL2, PDCD11, SLC7A3, HECTD2, ADAMTS1, MICB, HOXC9, CCNJ, ZNF367, PABPC3, ARID4B, POLH, KCNE5, KLF16, BMP3, IL20RB,
SLC25A30, SETD2, PAX3, BCL2L11, ZNF136, ELF1, FRG2B, ZNF483, ISYNA1, TACSTD2, CCNK, CSPP1, PHACTR4, IZUMO4, EPB41L5, ESS2, ABCA1, TEC, TDG, CFAP299, ZNF266, KMT2E, CXXC5, PLK2, ZBTB20,
CYP2C9, RAPSN, LMBR1L, HOXD4, NF2, POLR3D, CT47A9, HOXA3, PPP4R3A, VAMP2, RNF150, ZNF282, SOX13, EYA3, OTUD6B, NR6A1, SPTA1, ZNF462, ORC1, ABHD17B, RHOB, ZNF35, PPP1R36, PIAS2, DIP2B,
PLEKHH1, THOC5, SLC34A2, PRP4K, PARD3B, RRN3, AMH, EZH1, ASXL2, TRIM52, DLG2, DENND2C, MUC2, TIMD4, SESN1, CPEB4, ZNF496, SELPLG, PDZK1P1, HECW2, RBM5, DNAI7, FAM90A14, LHX4, LENG8,
NCBP3, PPM1L, KDM5B, MOSMO, LIME1, ARMCX4, RIT1, L3MBTL3, VAMP1, AMD1, ARL9, BAZ2A, DENND1B, NRDE2, PELI2, CDKL4, MCC, RBM38, DDX55, ANKAR, NANOS1, IRX2, CT47A10, ARMC5, PLAG1,
POU3F2, HSD17B8, CAPNS2, GUCA1B, MTMR3, GADD45A, ZNF841, WNK1, FOXD4L4, ACBD5, GNL1, COLEC11, DEDD2, ZNF716, HBEGF, HOXD9, LBH, PIAS1, ZNF280C, FOXF1, H2BC18, CD2AP, POLG2, OIT3, KHDC1L,
OGA, GDNF, TENT5C, FOXD4, RNF225, KDM2A, HAPSTR1, ZKSCAN7, FAM193A, TSC1, NXF1, HSPA1B, RBM20, NFAT5, ABHD5, TMEM87A, PRR18, ACTL10, C8G, UBR4, ADAT3, NUP160, PTBP2, DCAF5, NHLH1,
RCC2, FAM90A24, SEMA6C, KDM6B, CCDC93, OMP, CT47A2, NCBP2AS2, PANK2, ENTPD7, MARCHF6, DUSP4, TOB1, TYW5, DNAJC27, RBM25, FAM133B, RNF168, TLL2, PRPF40A, ENO3, RRN3P2, RFX3, RBMS3, FRG2C,
LPCAT2, AVPI1, ATL1, DNM3, SIX2, NKRF, ZNF790, MUC20, H4C5, FOXO3, IP6K2, ZNF557, KLHL26, ERRFI1, TBR1, DCUN1D4, CHD4, RBAK, AKAP1, GABRE, SATB2, GNB1L, ATAD3C, BCL11A, TRIB1,
SRRM1, RASEF, LRCH4, PPP1R2B, TOP1, MISP3, AKAP17BP, BSCL2, UGDH, ZNF112, PABPC4, POU3F1, ZNF726, MTMR9, CCDC116, KLHL11, ATXN7L1, RBM14, MAPK8IP3, TEKT2, WDR74, RASL11A, SCAF8, EPC1, TPH1,
LSMEM1, NOP53, MEX3B, IQCN, PHLPP1, NCOA3, MDN1, AURKC, HSPA1A, MUC3B, ZNF394, ZSCAN5C, PIM2, PAPOLG, TNRC6B, ARID1B, AGBL3, ERO1B, ACIN1, EVPL, MIA2, ZNF852, PHACTR1, CACHD1, RRP12,
TBC1D12, PPTC7, IER2, ATG14, ISY1-RAB43, IRX1, FCHO2, ELL, SOX18, ZNF12, RHOT2, DDX11L8, APC, GON4L, RBBP6, GCM1, SMAD7, HNRNPAB, ACVR2A, HSD17B3, MICU3, EFNA2, CRAMP1, ANKDD1B, SRRT,
CD226, DHRS11, CABLES1, TLCD1, SETBP1, VCPKMT, RPS6KA1, IRF8, ZC3H12A, RBM15, SEPTIN4, FOXD4L6, ZPR1, PELI1, ARHGAP32, NINL, LRRC8E, CEP85L, HAS3, HK2, FNIP1, NAF1, FOXD4L5, LAMP5, SIRT1,
WTIP, CEP83, SOWAHC, CDKN1A, KLF12, FAM124A, ANKDD1A, TIMM29, KCTD7, HOXC5, NFRKB, BOD1L1, MICA, STX3, GATC, WHAMM, WHRN, NOS1AP, CCDC17, LEF1, FOXD4L3, SACK1C, UQCC5, RIPK4, KSR1,
NUFIP2, IER5, RPRD2, ZNF124, CBLB, POMT2, ZFYVE27, FLCN, TUBB4B, PDGFA, FRG2, KCNQ2, LRRC39, IER3, DOCK3, WTAP, TMOD4, PCDHGA12, GPBP1L1, SOX6, HINFP, ZNF148, RAB2B, CD200R1, ZNF429,
EPM2AIP1, SRSF2, FOXA1, KIAA0825, ZBTB11, PRKCE, MARK3, ACOX1, COQ10A, ZNF420, KLHL15, RIPOR2, BAG4, WDR37, BRPF1, ZNF878, MYO18B, CNKSR1, TUT1, POLR2A, FOXJ3, BCL9, UCN, IER5L, UCN2,
KCNIP2, JAG1, SAFB, H3C2, POLR2F, SOX15, KIN, ERN1, TSPAN13, KHDC4, HMBOX1, FAM90A19, ZNF574, TET2, MN1, ING1, ZKSCAN8, DCLRE1C, CT47A7, FAM43A, TBX3, FAM90A5, MST1, RNF122, MYH11,
IRF4, FANCA, MAFB, SLC43A2, SIRT7, RASL11B, DGAT1, CNNM1, CLK1, CYP2C18, ATP1B2, TUBB2A, LRP6, CRIP1, MEX3C, TSPYL2, ZRSR2P1, MED26, CTAGE8, CCDC88B, ELF3, USP36, ZNF383, PIWIL4, RNF152,
ATF7IP, TNF, NOPCHAP1, TBKBP1, RCL1, ACTA1, NPTX2, BCOR, MCPH1, H3C13, LRRC1, POLE, GPR25, INSIG1, GPR63, COL19A1, NEFH, SLC30A1, ZCCHC8, CTAGE6, FAM90A10, ATAD3B, DBR1, ZCCHC3, VAV2,
PCSK5, SACK1E, FBXO21, PER1, MEX3A, ANKRD12, MUC3A, MUC5B, TET1, RFPL3, TBX19, EFNA1, SGK1, SPATA2, CNKSR3, LIF, NPFF, DNAH5, SREK1IP1, SIK3, CYB5D2, NOM1, H4C3, CPSF7, BUD13,
FOXN2, MAP1B, SLC7A6OS, MED28, CERT1, TADA1, SERINC5, HAND2, AJM1, ATP2A1, CREBBP, TTC21B, GTPBP1, LMTK2, DDX12P, MORC3, MPP3, NKTR, PPT2, EIF4ENIF1, USP15, DLX2, SNRK, APC2, DPF3,
TWIST1, AXDND1, ZC3H8, SRGAP1, PPP1R2P1, LYG1, CKB, PPP1R12B, BAIAP2L1, RPS2, MUC6, TYW1, MTF1, RUFY3, ZSWIM6, PRPF38A, ANKRD44, IKZF5, TUFT1, SLC2A14, SYCP3, BAZ2B, PPP1R15A, HOXC8, LUC7L2,
NELFA, SPDYA, TP53, ZNF235, UCP3, EGLN2, AKAP8, ZNF296, CCDC62, CRY1, JARID2, ZNF2, FBXO46, MORC4, SOCS3, DISP1, PFKFB3, WIPF2, ETV2, CHRM3, SERTAD1, ZFHX4, ZNF121, ZNF597, DDX51,
CDC14A, IL12A, NARF, MDM4, GLYAT, AFF1, MXD1, PCDH8, PPAT, DNAH12, VWDE, ARRDC2, NET1, GTF2B, DUSP16, KPNA6, RNPC3, TNIK, SKI, RNF19B, ID4, FBXO32, GFRA3, TERT, GLI3,
CRISPLD2, ZBTB5, PIK3R3, ADGRE5, MSX1, CTAGE15, NEK10, H2AC25, IRF1, POM121B, TICRR, CSAD, HOOK3, KLHL21, KMT2B, MAT2A, KRT5, LRRC37A3, EBF1, ULBP1, GADD45G, H3C14, ADCY10, NFXL1, TBC1D22B,
HES6, ZSWIM5, NKX3-2, PIWIL2, WDR47, TAOK1, KLHL28, RDH13, TMPRSS5, OTULIN, OSBPL7, ZNF708, MATN1, CHFR, RHPN2, CRTAM, MYLK3, ZNF728, ARHGAP26, MARCKSL1, CHGA, MADD, RAB40AL, UBAP1L, HAUS3,
GFI1, GPN2, BAG1, GLYR1, FNDC7, MDM2, HIRA, LCOR, NLRP14, NEFM, DUSP6, FAM234B, STRIP1, CDC42EP4, HIC2, BEST2, TAF8, KIAA0319, ISL2, HAP1, ZNF333, SETD5, ZNF777, BDP1, KCNH3,
TTC7A, SIPA1L2, AGBL2, PMAIP1, RCBTB2, CSNK1G1, OSGIN1, PHYHIP, NR4A3, CDC37L1, ZFP36, CXCL10, KIAA0408, AMY1C, GNRH1, ATF7IP2, CPHXL, ZFP1, NFYA, FAM90A20, TUBB4A, PNP, ABCF3, ITPKB, C2CD2L,
SNIP1, ZBTB17, MYH6, CTAGE4, AMY2B, MBTD1, CCDC9, SOCS1, MAP3K21, HCST, FAM90A1, LY6G6C, GDAP2, ZNF880, FAM89B, ARC, HOXB6, PEG10, TMEM81, PHC3, ASB7, NGFR, AMBRA1, PCCA, CLASP1,
STRN3, PGAP1, CT47A3, GPR158, ATXN1, WNT9A, CAB39L, IKZF2, C1QTNF12, STARD9, SLC25A28, NUDT11, ALKBH5, HOXA5, DGCR8, TMEM183A, POU4F1, SYDE2, GAS1, RFPL1, SLC67A2, RPRD1B, CPEB2, DCAF4L1, MICAL3,
CCR6, ADSS1, SRSF6, RUNX1T1, PARP8, DNAJC6, OTUD5, SLC22A13, PRKAB2, HOXB5, FBP2, HOXA6, SLC23A3, CIART, RBBP5, NUP210L, ATG16L1, ZNF292, IPMK, MFSD2A, NEURL4, CEP164, OSR1, ISG15, STK4,
NUDT4, FAM90A8, CLDN6, H4C8, MAP3K1, FOXP2, FBXW10B, RBM6, RS1, SLC39A2, ZNF267, ATP5F1E, WFIKKN2, WDFY2, CBL, PPM1D, MAP3K8, ZCCHC2, TESK2, UTY, DHX38, NASP, ZBTB49, NAA25, FOSB,
MKNK2, GAB1, TNFRSF10C, HOXA4, RAD54L2, H4C1, YOD1, VPS37D, CLDND2, TAMALIN, EEIG1, WDR43, CT47A11, TCERG1, CASP7, BCORL1, SENP5, FAM90A12, SLC1A3, KDM7A, RSRC2, YJU2B, S1PR3, MYO1G, SNRNP48,
ZNF384, TRPS1, CPSF6, AMY1B, PITPNC1, GIPR, TARS3, CT47A5, FAM90A2P, CCNT1, SLC17A9, HES7, ARRDC3, FSCN2, TGFB3, SECISBP2, KLHL3, PHF8, FAM53C, RSRP1, ZBTB35, GABPB1, RHPN2P1, GPATCH3, GDF9,
TXK, DOCK4, USF3, DIPK2A, ZNF558, SGK2, CIPC, PITX2, KCNH1, FKBP15, PTCH1, DLX1, RAB8B, POLR3A, AGO3, PRTG, GRIN2C, EPHA2, CREBRF, MED9, ZNF566, FBLL1, ZSCAN20, LAT, GNA13,
DZANK1, SOX5, ANKLE1, ADM, GARIN4, TRIM28, KHDC1, SLC19A2, CDC40, OTUD4, OSBPL6, GIGYF2, RP9, AMY2A, PLEKHM3, ICAM5, IRGQ, FGF18, SLC2A13, RPAP2, ICAM4, FGD6, GLUL, EPHB3, STRIP2,
CCDC169, KLHDC4, ZNF503, RGS16, EEPD1, PHKG1, MAPK8IP1, MIER3, NFKBIA, SNAI1, RNGTT, RC3H1, H4C14, MIDN, ZNF451, NFIA, DDX3X, PRR35, MED17, KRT16, KIAA0232, FAM76B, RO60, HSPA2, BRD10,
GAREM1, CEP76, RCOR2, KRABD5, RSBN1, ALAS1, BNC2, PRDM2, MPIG6B, TTC39B, IRX5, SLC6A4, PRPF38B, SOX8, CNNM4

Study: PMC8109836
